# E2F4

Organism: Homo sapiens
Source: Harmonizome dataset Pathway Commons Protein-Protein Interactions
Set type: interacting protein
Association: protein-protein associations from low-throughput or high-throughput protein-protein interaction data
Measurement: association by data aggregation

E2F transcription factor 4, p107/p130-binding. The protein encoded by this gene is a member of the E2F family of transcription factors. The E2F family plays a crucial role in the control of cell cycle and action of tumor suppressor proteins and is also a target of the transforming proteins of small DNA tumor viruses. The E2F proteins contain several evolutionally conserved domains found in most members of the family. These domains include a DNA binding domain, a dimerization domain which determines interaction with the differentiation regulated transcription factor proteins (DP), a transactivation domain enriched in acidic amino acids, and a tumor suppressor protein association domain which is embedded within the transactivation domain. This protein binds to all three of the tumor suppressor proteins pRB, p107 and p130, but with higher affinity to the last two. It plays an important role in the suppression of proliferation-associated genes, and its gene mutation and increased expression may be associated with human cancer. [provided by RefSeq, Jul 2008] (NCBI Entrez Gene Database, 1874)

Genes (161):
ACR, ALG5, ANAPC15, AP3S2, AR, ARID1A, ARID1B, ARID3A, ASH2L, ATAD2, B2M, BIRC5, BRCA1, BTRC, C5orf22, CCNA2, CCND1, CCND2, CCND3, CCNE1, CCNE2, CCRL2, CDC25C, CDH1, CDK1,
CDK2, CDK4, CDK6, CDKN1A, CDKN1B, CEBPA, CENPO, CHMP2A, CSDE1, CSTB, CSTF3, CXCL10, DBF4B, DDX11, DDX28, DHPS, DHX30, E2F1, E2F5, EFHC1, EIF4H, EPAS1, FHL2, FOXD3, GOLGA4,
GOLT1B, GSTM3, GTF2H4, H2AC4, H3C2, H4C6, HCFC1, HDAC1, HDAC2, HDAC3, HNF4A, HNRNPA1, HNRNPA2B1, HOXA3, HSBP1, ID2, ID3, ISCU, JMY, JPH2, KAT2A, KAT5, KMT2A, L3MBTL3, LACTB,
LIN37, LIN52, LIN54, LIN9, LMO7, METAP2, MFAP1, MGA, MMP16, MT1G, MTHFD1, MYBL1, MYBL2, MYC, MYL11, MYL12A, NCOR1, NCOR2, NDN, NOLC1, NPM1, NR2E3, NSFL1C, NUSAP1, PARK7,
PBK, PCCA, PCM1, PCSK1N, PDAP1, PDGFA, PGRMC1, PML, POLR1D, PRDX5, PRR11, PSMA4, RAD54L, RB1, RBBP4, RBBP5, RBL1, RBL2, RECQL, RNF144A, RPA3, RPLP1, RPLP2, RPS16, RYBP,
S100A7, SIN3A, SLC1A2, SLC3A2, SLC4A2, SMAD2, SMAD3, SMAD4, SMARCA2, SMARCA4, SMARCA5, SMARCC1, SNRPC, SNRPD2, SOAT2, SPIB, SRP9, STAT3, TBL1XR1, TFDP1, TFDP2, TMLHE, TMOD3, TP53RK, TRIM28,
TRIM55, TRMT13, TRRAP, TSNAX, TTK, TYMS, UBC, UBE2C, UXT, WDR76, XPO1

Link: http://www.ncbi.nlm.nih.gov/gene/1874
